Organism: Mus musculus
Source: Mouse Genome Informatics, Mammalian Phenotype annotations of single-gene genotypes

Genes whose perturbation gives this phenotype (3):
- Zmpste24 (zinc metallopeptidase, STE24): Zmpste24<tm1Otin>/Zmpste24<tm1Otin> PMID:11923874
- Mfsd1 (major facilitator superfamily domain containing 1): Mfsd1<tm1a(KOMP)Wtsi>/Mfsd1<tm1a(KOMP)Wtsi> PMID:31661432
- Fam3a (FAM3 metabolism regulating signaling molecule A): Fam3a<em1Cya>/Fam3a<em1Cya> PMID:28562339

Phenotype: increased circulating glutamate dehydrogenase level
increased concentration in the blood of the enzymes which catalyze the reaction of L-glutamate, water and NAD+, producing alpha-ketoglutarate, ammonia, and NADH
Identifier: MP:0011009
Synonyms: increased circulating glutamic acid dehydrogenase level; increased circulating L-glutamate dehydrogenase level
Parent terms: is a abnormal circulating glutamate dehydrogenase level; is a increased circulating enzyme level
